Set: Microcephaly-corpus callosum hypoplasia-intellectual disability-facial dysmorphism syndrome ORPHA:457284
Species: Homo sapiens
Database: Enrichr library Orphanet Augmented 2021
Set type: genes associated with a disease
Resource: http://www.orphadata.org/

Genes (101):
CHMP1A, SLC25A11, SLC33A2, TBL3, AAMP, VCP, RHBDD3, PGAM1, DCTN2, NDUFS8, CCDC124, NOC2L, AP2M1, CUEDC2, HSPBP1, MIF, PSMB5, SLC25A1, HACL2, BSG, SAE1, ISOC2, POLR2E, PAFAH1B3, TMEM147,
LRRC41, PTDSS2, KLHDC3, OTUB1, GPAA1, PTOV1, USP5, FARSA, RPL8, SGTA, PTPA, ERI3, BCAT2, APEH, WDR6, NDUFV1, UQCRC1, TMEM9, WDR18, GIPC1, ALDOA, COX8A, EIF4H, FAM234A, URM1,
MRPL12, USP22, MDH2, ERAL1, MBD3, HRAS, ACO2, RBM42, LSM4, TAF6, PRMT1, MRPL38, RUVBL2, PPP2R5D, PSMD8, PPP2R1A, COPE, ACTR1A, UBA1, PPP5C, MRPS2, DCTN1, DHX30, STK25, GET3,
PTGES2, CYC1, ADRM1, MRPL28, PHPT1, ARL2, THAP4, NAT14, ATP5F1B, MCRS1, POLDIP2, RUSC1, PSMC3, TRIM28, PSMD3, RANGAP1, PUF60, MTCH1, CFL1, GPS1, ARMC6, CHID1, FBXW9, TUFM, MLST8,
MLF2
